# hexose transmembrane transporter activity (GO:0015149)

Organism: Drosophila melanogaster
Source: FlyEnrichr library GO Molecular Function 2018
Set type: genes annotated to a Gene Ontology molecular function

Genes (20):
- CG1208 (uncharacterized protein)
- CG1213 (uncharacterized protein)
- CG14605 (uncharacterized protein)
- CG14606 (uncharacterized protein)
- CG15406 (uncharacterized protein)
- CG15408 (uncharacterized protein)
- CG31100 (uncharacterized protein)
- CG3285 (uncharacterized protein)
- CG33281 (uncharacterized protein)
- CG33282 (uncharacterized protein)
- CG4607 (uncharacterized protein)
- CG6484 (uncharacterized protein)
- CG8249 (uncharacterized protein)
- CG8837 (uncharacterized protein)
- Glut3 (Glucose transporter type 3)
- nebu (nebulosa)
- pippin (pippin)
- sut4 (sugar transporter 4)
- Tret1-1 (Trehalose transporter 1-1)
- Tret1-2 (Trehalose transporter 1-2)
